# negative regulation of mitochondrial fission (GO:0090258)

Organism: Homo sapiens
Source: miEAA, GO Annotations indirect mature

microRNAs (36):
- hsa-miR-138-5p
- hsa-miR-335-5p
- hsa-miR-4796-3p
- hsa-miR-938
- hsa-miR-4312
- hsa-miR-20b-5p
- hsa-miR-4772-3p
- hsa-miR-27b-3p
- hsa-miR-34c-5p
- hsa-miR-3677-5p
- hsa-miR-20a-5p
- hsa-miR-548s
- hsa-miR-874-3p
- hsa-miR-130b-3p
- hsa-miR-6503-5p
- hsa-miR-548q
- hsa-miR-520g-3p
- hsa-miR-145-5p
- hsa-miR-4527
- hsa-miR-2276-3p
- hsa-miR-3157-3p
- hsa-miR-27a-3p
- hsa-miR-6741-5p
- hsa-miR-4793-5p
- hsa-miR-520h
- hsa-miR-1-3p
- hsa-miR-6886-3p
- hsa-miR-8063
- hsa-miR-192-5p
- hsa-miR-527
- hsa-miR-1915-5p
- hsa-miR-3926
- hsa-miR-215-5p
- hsa-miR-218-5p
- hsa-miR-130a-3p
- hsa-miR-518a-5p
